Gene set: MP:0013404 decreased circulating lactate level
Species: Mus musculus
Database: Enrichr library MGI Mammalian Phenotype 2017
Set type: genes associated with a phenotype

Genes (9):
- Lmna (lamin A)
- Oxct1 (3-oxoacid CoA transferase 1)
- Klf15 (Kruppel-like transcription factor 15)
- Pdk4 (pyruvate dehydrogenase kinase, isoenzyme 4)
- Pfkm (phosphofructokinase, muscle)
- Slc13a5 (solute carrier family 13 (sodium-dependent citrate transporter), member 5)
- Ucp2 (uncoupling protein 2 (mitochondrial, proton carrier))
- Cebpd (CCAAT/enhancer binding protein delta)
- Ednrb (endothelin receptor type B)
